# phosphatidylinositol-3,5-bisphosphate binding

Organism: Gallus gallus
Source: Gene Ontology annotations
Aspect: molecular function
Evidence codes: IBA biological aspect of ancestor; IEA electronic annotation; ISS sequence or structural similarity

Binding to phosphatidylinositol-3,5-bisphosphate, a derivative of phosphatidylinositol in which the inositol ring is phosphorylated at the 3' and 5' positions.

Genes annotated directly (5):
- PLEKHA5 (pleckstrin homology domain containing A5): enables, IBA; IEA
- WIPI2 (WD repeat domain, phosphoinositide interacting 2): enables, ISS; IBA
- RAG2 (recombination activating gene 2): enables, IEA; ISS
- WDR45B (WD repeat domain 45B): enables, IBA; IEA; ISS
- SESTD1 (SEC14 and spectrin domain containing 1): enables, IBA; IEA

Genes annotated directly: enables, IEA (14):
- CLVS1 (clavesin 1)
- MAPKAP1 (mitogen-activated protein kinase associated protein 1)
- CATSPER4 (cation channel sperm associated 4)
- SNX14 (sorting nexin 14)
- TMEM173 (transmembrane protein 173)
- SH3PXD2B (SH3 and PX domains 2B)
- ACAP2 (ArfGAP with coiled-coil, ankyrin repeat and PH domains 2)
- HIP1R (huntingtin interacting protein 1 related)
- TPCN2 (two pore segment channel 2)
- HIP1 (huntingtin interacting protein 1)
- GBF1 (golgi brefeldin A resistant guanine nucleotide exchange factor 1)
- COMMD1 (copper metabolism domain containing 1)
- CLVS2 (clavesin 2)
- ATP13A2 (ATPase 13A2)

Identifier: GO:0080025
Synonyms: PtdIns(3,5)P2 binding
Parent terms: is a phosphatidylinositol phosphate binding; is a phosphatidylinositol bisphosphate binding
